microRNA set: MAVS
Species: Homo sapiens
Database: miEAA, NPInter mature

microRNAs (4):
hsa-miR-488-3p, hsa-miR-186-3p, hsa-miR-381-3p, hsa-miR-300
